Organism: Homo sapiens
Source: Enrichr library Rummagene kinases
Set type: gene sets mined from supplementary tables of open-access papers
Resource: https://rummagene.com/

Genes (43):
- CAPN1 (calpain 1)
- AIMP2 (aminoacyl tRNA synthetase complex interacting multifunctional protein 2)
- TMOD1 (tropomodulin 1)
- BLVRA (biliverdin reductase A)
- PSMA7 (proteasome 20S subunit alpha 7)
- NSFL1C (NSFL1 cofactor)
- ADSL (adenylosuccinate lyase)
- CMTR1 (cap methyltransferase 1)
- FBL (fibrillarin rRNA 2'-O-methyltransferase)
- MAPK14 (mitogen-activated protein kinase 14)
- ACTR1A (actin related protein 1A)
- ZNHIT3 (zinc finger HIT-type containing 3)
- RPL36AL (ribosomal protein L36a like)
- AKAP8 (A-kinase anchoring protein 8)
- PSMC5 (proteasome 26S subunit, ATPase 5)
- CZIB (CXXC motif containing zinc binding protein)
- DHX16 (DEAH-box helicase 16)
- RPL29 (ribosomal protein L29)
- ARIH2 (ariadne RBR E3 ubiquitin protein ligase 2)
- PSMB3 (proteasome 20S subunit beta 3)
- PRPS1 (phosphoribosyl pyrophosphate synthetase 1)
- HNRNPF (heterogeneous nuclear ribonucleoprotein F)
- DCAF8 (DDB1 and CUL4 associated factor 8)
- RAF1 (Raf-1 proto-oncogene, serine/threonine kinase)
- CHMP2A (charged multivesicular body protein 2A)
- COPS3 (COP9 signalosome subunit 3)
- ZNRD2 (zinc ribbon domain containing 2)
- PWP1 (PWP1 homolog, endonuclein)
- CCT4 (chaperonin containing TCP1 subunit 4)
- FAM50A (family with sequence similarity 50 member A)
- MAMLD1 (mastermind like domain containing 1)
- COQ7 (coenzyme Q7, hydroxylase)
- NUDC (nuclear distribution C, dynein complex regulator)
- PFDN5 (prefoldin subunit 5)
- RPL36A (ribosomal protein L36a)
- EXOSC2 (exosome component 2)
- HINFP (histone H4 transcription factor)
- PSMB1 (proteasome 20S subunit beta 1)
- PSMC3 (proteasome 26S subunit, ATPase 3)
- EIF2B4 (eukaryotic translation initiation factor 2B subunit delta)
- RNASEH1 (ribonuclease H1)
- GLE1 (GLE1 RNA export mediator)
- NUP205 (nucleoporin 205)

Gene set: PMC8200445-JCSM-12-629-s002.xlsx-RET Vs disuse-Down Y RET Only Modules RET
Study: PMC8200445
